Disease: Legg-Calve-Perthes disease
Species: Rattus norvegicus
Database: Alliance of Genome Resources disease annotations
Description: An osteochondrosis that results in death and fracture located in hip joint.
Identifier: DOID:14415
Synonyms: Calve - Perthes' disease; coxa plana; juvenile osteochond-hip/pelvis; juvenile osteochondrosis of hip and/or pelvis; juvenile osteochondrosis of hip and pelvis; LCP
Parent terms: is a osteochondrosis; is a Femur Head Necrosis
Evidence codes: IEA electronic annotation

Associated genes (1):
- Col2a1 (collagen type II alpha 1 chain): implicated via orthology, IEA based on COL2A1 (Hsa)
